# epididymitis

Organism: Rattus norvegicus
Source: Rat Genome Database disease ontology annotations
Evidence codes: IEP expression pattern; ISO sequence orthology

Inflammation of the EPIDIDYMIS. Its clinical features include enlarged epididymis, a swollen SCROTUM; PAIN; PYURIA; and FEVER. It is usually related to infections in the URINARY TRACT, which likely spread to the EPIDIDYMIS through either the VAS DEFERENS or the lymphatics of the SPERMATIC CORD.

Genes annotated directly (4):
- Abca4 (ATP binding cassette subfamily A member 4): ISO from ClinVar PMID:11017087
- Il1b (interleukin 1 beta): IEP PMID:29311626
- Il6 (interleukin 6): IEP PMID:29311626
- Tnf (tumor necrosis factor): IEP PMID:29311626

Identifier: DOID:9402
Synonyms: epididymitides
Parent terms: is a epididymis disease
